Gene list: dubowitz syndrome
Species: Homo sapiens
Database: Harmonizome dataset DISEASES Text-mining Gene-Disease Association Evidence Scores
Description: A syndrome that is a rare genetic disorder characterized by microcephaly, growth retardation and a characteristic facial appearance like small, round, triangular shaped with a pointed, receding chin, a broad, wide-tipped nose, and wide-set eyes with drooping eyelids. (Human Disease Ontology, DOID_14796)
Set type: disease
Association: gene-disease associations from automated text-mining of biomedical literature
Measurement: association by text-mining

Genes (11):
OBSL1, RNMT, NSUN2, CUL7, LIG4, PCNT, FKTN, MAF, PRKAR1A, ACTB, ACTG1
